Disease: muscular dystrophy, limb-girdle, autosomal recessive 26
Species: Homo sapiens
Database: GenCC gene-disease validity submissions
Identifier: MONDO:0030014

Genes (1):
- POPDC3 (popeye domain cAMP effector 3): limited (autosomal recessive, Ambry Genetics); strong (autosomal recessive, Labcorp Genetics (formerly Invitae)) PMID:31610034 PMID:35842834; strong (autosomal recessive, PanelApp Australia) PMID:31610034
